Organism: Gallus gallus
Source: Gene Ontology annotations
Aspect: cellular component
Evidence codes: IBA biological aspect of ancestor; IEA electronic annotation; ISS sequence or structural similarity

Genes annotated directly (2):
- CHMP4B (charged multivesicular body protein 4B): part of, ISS; IBA
- CHMP7 (charged multivesicular body protein 7): part of, IBA; IEA; ISS

Genes annotated directly: part of, IBA (4):
CHMP4C, CHMP1A, CHMP5, CHMP6

Genes annotated directly: part of, IBA; IEA (4):
CHMP1B CHMP2A CHMP2B CHMP3

GO term: ESCRT III complex
A complex with membrane scission activity that plays a major role in many processes where membranes are remodelled - including endosomal transport (vesicle budding), nuclear envelope organisation (membrane closure, mitotic bridge cleavage), and cytokinesis (abscission).
Identifier: GO:0000815
Parent terms: is a ESCRT complex; is a membrane protein complex; part of endosome membrane
